Apoptosis drivers, FerrDb: gene and evidence
Organism: Homo sapiens

galectin-2_human: GOBP: positive regulation of apoptotic process [galectin-2_human promotes Apoptosis; go]
casp7_human-1: GOBP: positive regulation of apoptotic process [casp7_human-1 promotes Apoptosis; go]
TNFRSF12A: GOBP: positive regulation of apoptotic process [TNFRSF12A promotes Apoptosis; go]
HPGD: GOBP: positive regulation of apoptotic process [HPGD promotes Apoptosis; go]
PYCARD: GOBP: positive regulation of apoptotic process [PYCARD promotes Apoptosis; go]
USP17L24: GOBP: positive regulation of apoptotic process [USP17L24 promotes Apoptosis; go]
UNC5C: GOBP: positive regulation of apoptotic process [UNC5C promotes Apoptosis; go]
SMAD4: GOBP: positive regulation of apoptotic process [SMAD4 promotes Apoptosis; go]
CD274: GOBP: positive regulation of apoptotic process [CD274 promotes Apoptosis; go]
RPS6KA2: GOBP: positive regulation of apoptotic process [RPS6KA2 promotes Apoptosis; go]
ANKRD1: GOBP: positive regulation of apoptotic process [ANKRD1 promotes Apoptosis; go]
TGFBR1: GOBP: positive regulation of apoptotic process [TGFBR1 promotes Apoptosis; go]
E2F3: GOBP: positive regulation of apoptotic process [E2F3 promotes Apoptosis; go]
MSX2: GOBP: positive regulation of apoptotic process [MSX2 promotes Apoptosis; go]
HYAL2: GOBP: positive regulation of apoptotic process [HYAL2 promotes Apoptosis; go]
GRIN2A: GOBP: positive regulation of apoptotic process [GRIN2A promotes Apoptosis; go]
UBE2Z: GOBP: positive regulation of apoptotic process [UBE2Z promotes Apoptosis; go]
IRF8: GOBP: positive regulation of apoptotic process [IRF8 promotes Apoptosis; go]
ZNF622: GOBP: positive regulation of apoptotic process [ZNF622 promotes Apoptosis; go]
ID3: GOBP: positive regulation of apoptotic process [ID3 promotes Apoptosis; go]
JMY: GOBP: positive regulation of apoptotic process [JMY promotes Apoptosis; go]
AGTR2: GOBP: positive regulation of apoptotic process [AGTR2 promotes Apoptosis; go]
EIF2S1: GOBP: positive regulation of apoptotic process [EIF2S1 promotes Apoptosis; go]
MFN2: GOBP: positive regulation of apoptotic process [MFN2 promotes Apoptosis; go]
MTCH1: GOBP: positive regulation of apoptotic process [MTCH1 promotes Apoptosis; go]
